arachidonic acid
Homo sapiens, DSigDB

Evidence: ChEMBL activity

Targets (9):
- ALDH1A1 (aldehyde dehydrogenase 1 family member A1): Potency 2818.4 nM; Potency 7943.3 nM
- ALOX15 (arachidonate 15-lipoxygenase): Potency 79.4 nM; Potency 316.2 nM
- EHMT2 (euchromatic histone lysine methyltransferase 2): Potency 15848.9 nM
- HPGD (15-hydroxyprostaglandin dehydrogenase): Potency 15848.9 nM
- HSD17B10 (hydroxysteroid 17-beta dehydrogenase 10): Potency 3981.1 nM; Potency 1995.3 nM
- KAT2A (lysine acetyltransferase 2A): Potency 22387.2 nM
- KDM4E (lysine demethylase 4E): Potency 28183.8 nM; Potency 25118.9 nM
- MAPT (microtubule associated protein tau): Potency 12589.3 nM; Potency 28183.8 nM
- RECQL (RecQ like helicase): Potency 2238.7 nM
